Delta4-3-oxosteroid 5beta-reductase activity
Canis lupus familiaris, Gene Ontology annotations

Catalysis of the reaction: a 3-oxo-5beta-steroid + NADP+ = a 3-oxo-Delta(4)-steroid + H+ + NADPH. The enzyme from human efficiently catalyzes the reduction of progesterone, androstenedione, 17alpha-hydroxyprogesterone and testosterone to 5beta-reduced metabolites; it can also act on aldosterone, corticosterone and cortisol, but to a lesser extent. The bile acid intermediates 7alpha,12alpha-dihydroxy-4-cholesten-3- one and 7alpha-hydroxy-4-cholesten-3-one can also act as substrates.

Identifier: GO:0047787
Synonyms: 3-oxo-5beta-steroid:NADP+ delta4-oxidoreductase activity; 3-oxo-Delta(4)-steroid 5-beta-reductase activity; 3-oxo-Delta4-steroid 5beta-reductase activity; Delta4-3-oxosteroid 5-beta-reductase activity
Parent terms: is a enone reductase activity
Aspect: molecular function
Evidence codes: IEA electronic annotation

Genes annotated directly (2):
- LOC119874631 (aldo-keto reductase family 1 member D1-like): enables, IEA
- LOC119874618 (aldo-keto reductase family 1 member D1): enables, IEA
